Gene list: Melatonin
Organism: Homo sapiens
Source: Harmonizome dataset HMDB Metabolites of Enzymes
Set type: metabolite
Association: protein-metabolite associations by manual literature curation
Measurement: association by literature curation
A member of the class of acetamides that is acetamide in which one of the hydrogens attached to the nitrogen atom is replaced by a 2-(5-methoxy-1H-indol-3-yl)ethyl group. It is a hormone secreted by the pineal gland in humans. (Chemical Entities of Biological Interest Ontology, CHEBI_16796)
Link: http://www.hmdb.ca/metabolites/HMDB01389

Genes (18):
- NQO2 (N-ribosyldihydronicotinamide:quinone dehydrogenase 2)
- CYP2C9 (cytochrome P450 family 2 subfamily C member 9)
- ESR1 (estrogen receptor 1)
- CYP1A1 (cytochrome P450 family 1 subfamily A member 1)
- CALM1 (calmodulin 1)
- CYP2C19 (cytochrome P450 family 2 subfamily C member 19)
- MPO (myeloperoxidase)
- RORB (RAR related orphan receptor B)
- CYP19A1 (cytochrome P450 family 19 subfamily A member 1)
- ASMT (acetylserotonin O-methyltransferase)
- MTNR1B (melatonin receptor 1B)
- EPX (eosinophil peroxidase)
- IDO1 (indoleamine 2,3-dioxygenase 1)
- CALR (calreticulin)
- IDO2 (indoleamine 2,3-dioxygenase 2)
- CYP1A2 (cytochrome P450 family 1 subfamily A member 2)
- MTNR1A (melatonin receptor 1A)
- CYP1B1 (cytochrome P450 family 1 subfamily B member 1)
